dGTP catabolic process (GO:0006203)
Mus musculus, miEAA, GO Annotations indirect mature

microRNAs (6):
mmu-miR-185-5p mmu-miR-541-5p mmu-miR-3473a mmu-miR-1943-5p mmu-miR-335-5p mmu-miR-882
